Sphingomyelin synthase (SMS)
Therapeutic Target Database, clinical trial target

Gene: SGMS1; SGMS2
Synonyms: SMS; Phosphatidylcholine:ceramide cholinephosphotransferase
Class: Sphingomyelin synthase
Function: Sphingomyelin synthases synthesize the sphingolipid, sphingomyelin, through transfer of the phosphatidyl head group, phosphatidylcholine, on to the primary hydroxyl of ceramide. The reaction is bidirectional depending on the respective levels of the sphingolipid and ceramide. Golgi apparatus SMS1 directly and specifically recognizes the choline head group on the substrate, requiring two fatty chains on the choline-P donor molecule inorder to be recognized efficiently as a substrate. Major form in macrophages. Required for cell growth in certain cell types such as HeLa cells. Suppresses BAX-mediated apoptosis and also prevents cell death in response to stimuli such as hydrogen peroxide, osmotic stress, elevated temperature and exogenously supplied sphingolipids. May protect against cell death by reversing the stress-inducibleincrease in levels of proapoptotic ceramide.

Drugs by highest clinical status
Phase 1/2: 2-hydroxyoleic acid (modulator)
